# ZNF329 (zinc finger protein 329)

Organism: Homo sapiens
Source: TransmiR v3, ChIP-seq

Level 1: binding at a predicted promoter (15):
- hsa-mir-4485
- hsa-mir-4285
- hsa-mir-7-3
- hsa-mir-4440
- hsa-mir-4793
- hsa-mir-1302-10
- hsa-mir-1302-3
- hsa-mir-12136
- hsa-mir-4310
- hsa-mir-4503
- hsa-mir-2467
- hsa-mir-6859-2
- hsa-mir-4441
- hsa-mir-6796
- hsa-mir-6730

Level 2: binding at a promoter supported by high-throughput data (9):
hsa-mir-1253 hsa-mir-2909 hsa-mir-3680-1 hsa-mir-4771-2 hsa-mir-4782 hsa-mir-5001 hsa-mir-6859-3 hsa-mir-6886 hsa-mir-762
